9-methoxycamptothecin
Homo sapiens, Harmonizome dataset CTD Gene-Chemical Interactions

Link: http://ctdbase.org/detail.go?type=chem&acc=C025724
Set type: chemical
Association: gene-chemical associations by manual literature curation
Measurement: association by literature curation

Genes (7):
CASP8, CASP9, TP53, CDKN1B, TNF, CASP3, FAS
